Organism: Drosophila melanogaster
Source: FlyBase gene groups

Ras-like gtpase activating proteins (RASGAP-D) (6):
- RasGAP1
- raskol (raskol)
- PlexA (Plexin A)
- Gapvd1
- Nf1 (Neurofibromin 1)
- vap (vacuolar peduncle)

Rap-like gtpase activating proteins (RAPGAP) (4):
- CG5521 (uncharacterized protein)
- RapGAP1
- gig (gigas)
- rsh (radish)

Gene group: Ras gtpase activating proteins (RASGAP)
Identifier: FBgg0000329
Parent terms: subgroup of Ras superfamily gtpase activating proteins (RAS-SF-GAP)
Child terms with annotated genes: Ras-like gtpase activating proteins (RASGAP-D) (6); Rap-like gtpase activating proteins (RAPGAP) (4)
